Organism: Homo sapiens
Source: Human Phenotype Ontology gene annotations

Genes with this phenotype in their diseases (19):
- C2CD3 (C2 domain containing 3 centriole elongation regulator): Orofaciodigital syndrome type 14 (ORPHA:434179, frequent); orofaciodigital syndrome type 14 (OMIM:615948, 1/2)
- CEP120 (centrosomal protein 120): short-rib thoracic dysplasia 13 with or without polydactyly (OMIM:616300, 1/2)
- CPLANE1 (ciliogenesis and planar polarity effector complex subunit 1): orofaciodigital syndrome type 6 (OMIM:277170, 3/10); Orofaciodigital syndrome type 6 (ORPHA:2754, frequent)
- DDX59 (DEAD-box helicase 59): orofaciodigital syndrome V (OMIM:174300, 6/6)
- FAM149B1 (family with sequence similarity 149 member B1): Orofaciodigital syndrome type 6 (ORPHA:2754, frequent)
- KIAA0753 (KIAA0753): orofaciodigital syndrome XV (OMIM:617127, 1/1); Orofaciodigital syndrome type 6 (ORPHA:2754, frequent)
- KIF7 (kinesin family member 7): Orofaciodigital syndrome type 6 (ORPHA:2754, frequent)
- MEF2C (myocyte enhancer factor 2C): neurodevelopmental disorder with hypotonia, stereotypic hand movements, and impaired language (OMIM:613443, 1/6)
- MKS1 (MKS transition zone complex subunit 1): Meckel syndrome, type 1 (OMIM:249000)
- NEK1 (NIMA related kinase 1): orofaciodigital syndrome II (OMIM:252100, frequent)
- OFD1 (OFD1 centriole and centriolar satellite protein): orofaciodigital syndrome I (OMIM:311200); Orofaciodigital syndrome type 1 (ORPHA:2750, very frequent); Orofaciodigital syndrome type 6 (ORPHA:2754, frequent)
- PDE6D (phosphodiesterase 6D): Orofaciodigital syndrome type 6 (ORPHA:2754, frequent)
- RAB34 (RAB34, member RAS oncogene family): orofaciodigital syndrome 20 (OMIM:620718, 1/4)
- SCNM1 (sodium channel modifier 1): orofaciodigital syndrome 19 (OMIM:620107, 3/4)
- TCTN3 (tectonic family member 3): Joubert syndrome 18 (OMIM:614815, 1/8); orofaciodigital syndrome IV (OMIM:258860); Orofaciodigital syndrome type 6 (ORPHA:2754, frequent)
- TMEM216 (transmembrane protein 216): Orofaciodigital syndrome type 6 (ORPHA:2754, frequent)
- TMEM231 (transmembrane protein 231): Orofaciodigital syndrome type 6 (ORPHA:2754, frequent)
- TOPORS (TOP1 binding arginine/serine rich protein, E3 ubiquitin ligase): Orofaciodigital syndrome type 6 (ORPHA:2754, frequent)
- ZRSR2 (zinc finger CCCH-type, RNA binding motif and serine/arginine rich 2): orofaciodigital syndrome 21 (OMIM:301132, 3/8)

Phenotype: Lobulated tongue
Multiple indentations and/or elevations on the edge and/or surface of the tongue producing an irregular surface contour.
Identifier: HP:0000180
Synonyms: Bumpy tongue; Lingual lobules; Lobulate tongue
Parent terms: is a Abnormal tongue morphology
